GO term: tRNA (guanosine(34)-2'-O-ribose)-methyltransferase activity
Species: Candidozyma auris
Database: Gene Ontology annotations
Description: Catalysis of the reaction: guanosine(34) in tRNA + S-adenosyl-L-methionine = 2'-O-methylguanosine(34) in tRNA + H+ + S-adenosyl-L-homocysteine.
Identifier: GO:0106340
Synonyms: tRNA (guanosine(34)-2'-O)-methyltransferase activity
Parent terms: is a tRNA (guanine) methyltransferase activity
Aspect: molecular function
Evidence codes: IEA electronic annotation

Genes annotated directly (1):
- B9J08_001879: enables, IEA
